Gene set: syringoma
Species: Homo sapiens
Database: Harmonizome dataset DISEASES Text-mining Gene-Disease Association Evidence Scores
Set type: disease
Association: gene-disease associations from automated text-mining of biomedical literature
Measurement: association by text-mining

Genes (44):
- DAND5 (DAN domain BMP antagonist family member 5)
- KRT14 (keratin 14)
- S100A2 (S100 calcium binding protein A2)
- KRT5 (keratin 5)
- KRT20 (keratin 20)
- PIP (prolactin induced protein)
- CLEC2A (C-type lectin domain family 2 member A)
- KRT7 (keratin 7)
- S100A6 (S100 calcium binding protein A6)
- ANXA11 (annexin A11)
- SGTA (small glutamine rich tetratricopeptide repeat co-chaperone alpha)
- ANXA6 (annexin A6)
- CYS1 (cystin 1)
- S100A11 (S100 calcium binding protein A11)
- KRT4 (keratin 4)
- AZGP1 (alpha-2-glycoprotein 1, zinc-binding)
- DCD (dermcidin)
- KRT15 (keratin 15)
- PTGER4 (prostaglandin E receptor 4)
- ENO2 (enolase 2)
- PYGB (glycogen phosphorylase B)
- PYGL (glycogen phosphorylase L)
- KRT16 (keratin 16)
- S100A7 (S100 calcium binding protein A7)
- PYGM (glycogen phosphorylase, muscle associated)
- S100P (S100 calcium binding protein P)
- AXIN2 (axin 2)
- CYLD (CYLD lysine 63 deubiquitinase)
- AXIN1 (axin 1)
- PGR (progesterone receptor)
- GFAP (glial fibrillary acidic protein)
- S100A4 (S100 calcium binding protein A4)
- ANXA2 (annexin A2)
- S100A8 (S100 calcium binding protein A8)
- APC (APC regulator of Wnt signaling pathway)
- KITLG (KIT ligand)
- PMEL (premelanosome protein)
- IVL (involucrin)
- S100B (S100 calcium binding protein B)
- FLNA (filamin A)
- TBX1 (T-box transcription factor 1)
- NES (nestin)
- CALM3 (calmodulin 3)
- CALM2 (calmodulin 2)
